Organism: Mus musculus
Source: TFLink, small-scale evidence

Targets (1):
- Kif26b (kinesin family member 26B): inferred by curator [TRRUST]; PMID 22768111, 29087512

Transcription factor: Sall1 (spalt like transcription factor 1)
